Gene list: taurine metabolic process
Species: Homo sapiens
Database: Harmonizome dataset GO Biological Process Annotations 2015
Description: The chemical reactions and pathways involving taurine (2-aminoethanesulfonic acid), a sulphur-containing amino acid derivative important in the metabolism of fats. (Gene Ontology, GO_0019530)
Link: http://amigo.geneontology.org/amigo/term/GO:0019530
Set type: biological process

Genes (7):
BAAT CDO1 CSAD GHR PHGDH STAT5A STAT5B
